Organism: Homo sapiens
Source: CellMarker 2.0
Tissue: Blood vessel
Condition: normal

Marker genes (10):
- ALPP (alkaline phosphatase, placental): reported as PLAP; experiment (PMID 22164428)
- CD34 (CD34 molecule): experiment (PMID 23247715)
- KIT (KIT proto-oncogene, receptor tyrosine kinase): reported as C-Kit; experiment (PMID 22164428)
- Nestin: experiment (PMID 15781648, 15958583, 16500746, 17094435, 17418866, 17465193, 26005333)
- PECAM1 (platelet and endothelial cell adhesion molecule 1): reported as CD31; experiment (PMID 26005333)
- POU5F1 (POU class 5 homeobox 1): reported as OCT4; experiment (PMID 22164428, 26239272)
- SOX2 (SRY-box transcription factor 2): experiment (PMID 26239272)
- TFRC (transferrin receptor): reported as CD71; experiment (PMID 26005333)
- THY1 (Thy-1 cell surface antigen): reported as CD90; experiment (PMID 26005333)
- TNFRSF8 (TNF receptor superfamily member 8): reported as CD30; experiment (PMID 22164428)

Cell type: Stem cell, Blood vessel
Cell Ontology: CL:0000034
Papers: Hair follicle-derived blood vessels vascularize tumors in skin and are inhibited by Doxorubicin. Cancer research 2005 (PMID 15781648) | Nestin-linked green fluorescent protein transgenic nude mouse for imaging human tumor angiogenesis. Cancer research 2005 (PMID 15958583) | Dual-color imaging of nascent blood vessels vascularizing pancreatic cancer in an orthotopic model demonstrates antiangiogenesis efficacy of gemcitabine. The Journal of surgical research 2006 (PMID 16500746) | Dual-color imaging of nascent angiogenesis and its inhibition in liver metastases of pancreatic cancer. Anticancer research 2006 (PMID 17094435) | Dual-color imaging of angiogenesis and its inhibition in bone and soft tissue sarcoma. The Journal of surgical research 2007 (PMID 17418866) | The camptothecin derivative CPT-11 inhibits angiogenesis in a dual-color imageable orthotopic metastatic nude mouse model of human colon cancer. Anticancer research 2007 (PMID 17465193) | [The problems of yolk sac tumor morphogenesis in a light of the tumor stem cell theory]. Arkhiv patologii 2011 (PMID 22164428) | The use of blood vessel-derived stem cells for meniscal regeneration and repair. Medicine and science in sports and exercise 2012 (PMID 23247715)
